microRNA set: wound healing, spreading of epidermal cells (GO:0035313)
Species: Mus musculus
Database: miEAA, GO Annotations indirect mature

microRNAs (53):
mmu-miR-10a-5p, mmu-miR-10b-5p, mmu-miR-1192, mmu-miR-1195, mmu-miR-1199-5p, mmu-miR-125b-5p, mmu-miR-129-5p, mmu-miR-139-5p, mmu-miR-17-5p, mmu-miR-181a-5p, mmu-miR-186-5p, mmu-miR-1927, mmu-miR-24-3p, mmu-miR-298-5p, mmu-miR-301b-3p, mmu-miR-3082-5p, mmu-miR-3089-5p, mmu-miR-3103-3p, mmu-miR-329-3p, mmu-miR-339-5p, mmu-miR-340-5p, mmu-miR-362-3p, mmu-miR-384-3p, mmu-miR-448-3p, mmu-miR-466f-3p,
mmu-miR-466i-3p, mmu-miR-466m-3p, mmu-miR-466o-3p, mmu-miR-466q, mmu-miR-467f, mmu-miR-495-3p, mmu-miR-511-3p, mmu-miR-5116, mmu-miR-5135, mmu-miR-546, mmu-miR-615-5p, mmu-miR-665-3p, mmu-miR-669c-3p, mmu-miR-669h-3p, mmu-miR-669i, mmu-miR-669j, mmu-miR-669k-3p, mmu-miR-675-3p, mmu-miR-684, mmu-miR-694, mmu-miR-7013-3p, mmu-miR-706, mmu-miR-709, mmu-miR-712-5p, mmu-miR-758-3p,
mmu-miR-759, mmu-miR-804, mmu-miR-876-5p
